microtubule sliding
Nakaseomyces glabratus CBS 138, Gene Ontology annotations

The movement of one microtubule along another microtubule.

Identifier: GO:0051012
Synonyms: microtubule translocation
Parent terms: is a microtubule-based movement
Child terms with annotated genes: minus-end directed microtubule sliding (2); plus-end directed microtubule sliding (1)
Aspect: biological process
Evidence codes: IEA electronic annotation

Genes annotated directly (1):
- KAR3 (Kar3p): acts upstream of or within, IEA

Further genes annotated to more specific terms (1):
- VIK1 (Vik1p)
